Cell type: LLC_264, allen brain
Species: Homo sapiens
Database: Human Reference Atlas ASCT+B tables
Located in: gray matter of forebrain
Organ: allen brain
References: Siletti, Kimberly et al. 2022. "Transcriptomic diversity of cell types across the adult human brain." bioRxiv. https://doi.org/10.1101/2022.10.12.511898; https://doi.org/10.1101/2022.10.12.511898

Gene markers (3):
COL15A1, CRH, RP11-238K6.2
